Organism: Macaca mulatta
Source: Gene Ontology annotations
Aspect: molecular function
Evidence codes: IBA biological aspect of ancestor; IEA electronic annotation

Genes annotated directly (1):
- OXCT1 (3-oxoacid CoA-transferase 1): enables, IEA; IBA

GO term: succinyl-CoA:3-oxo-acid CoA-transferase activity
Catalysis of the reaction: succinyl-CoA + a 3-oxo acid = succinate + a 3-oxo-acyl-CoA.
Identifier: GO:0008260
Synonyms: 3-oxoacid CoA-transferase activity; Succinyl-CoA:3-ketoacid-CoA transferase
Parent terms: is a CoA-transferase activity
